# NKX2-3 (NK2 homeobox 3)

Organism: Homo sapiens
Source: ChEA3 tissue library, brain
Content: genes co-expressed with the factor in samples of this tissue

Co-expressed genes (300):
RPL7AP56, AKR1C6P, AC006028.11, MICOS10P3, OCSTAMP, MTND5P29, TAB3P1, RAB28P3, CTA-298G8.2, RP11-554D14.3, SLC22A12, RP11-355K23B.1, GAPDHP28, MRPL48P1, POU5F1P4, RP11-367O10.1, RAB40A, GDF3, OR8C1P, AC073465.3, GUSBP10, OR2A12, RP11-667M19.5, BNIP3P30, AC008264.4,
LUM, AC073264.6, RP5-1046G13.2, LILRB3, GCNT1P2, RP11-592H6.3, RDM1, TRAV26-1, RP11-793K1.1, SAGE1, RP11-59D5__B.3, TMEM185AP1, RP11-40H20.5, TXNDC2, BGLAP, POLR3DP1, NDUFB1P1, OLFM4, RPL21P123, RP11-350D23.4, TMEM120A, CH507-152C13.4, RP1-181J22.1, SMAD1, YTHDF2P1,
RP11-10G12.2, BOLL, ST13P13, AC009963.5, RP11-330M2.4, NDUFB4P8, AZGP1P1, RPL12P28, AMT, GNA14, FAM89A, CD2AP, RP11-287D1.3, RP11-156F23.2, USP27X, SPINK5, RP11-744K17.3, RBP5, RBMS1P1, RPL7P56, IMPA2, PPIAP24, RP11-341D18.6, MST1P2, CLIC4P2,
RP1L1, RP11-571F15.2, CNGA1, RPL21P13, TMEM156, BOLA3P4, RP5-1100E15.4, RP1-27O5.3, YBX1P7, C1orf53, SPRY3, TVP23C-CDRT4, RP5-837I24.1, GLI2, AC012314.19, GIMAP2, TEX55, KB-1125A3.10, POLR3D, NPAT, SLC12A4, RP11-777J24.1, RP11-429P3.2, RP11-292B8.2, FAM181A,
POLG2, RP11-178C3.1, RP3-522P13.1, C9, MTCP1, RPL13AP7, RP11-453E17.3, TPM3P1, RP11-429A20.2, RASSF8, FRAT1, PRDM7, GOLGA2P1, RP11-374M1.9, RRN3P2, RP11-323A7.1, EIF4A1P13, RP11-757G14.3, MTND1P10, RPS20P4, GOLGA6L5P, CIB1, DUSP29, LIPE, FAM3C2P,
NANP, DHDH, THAP12P1, RPSAP29, RP11-1099M24.8, HSPD1P6, RP5-1106E3.1, CLUHP3, RP11-701I24.1, RP3-382I10.2, PGM2, RASAL3, AKNAD1, PDLIM1, WDR97, PEX7, TRIM16L, NACAP8, RP11-2G17.1, CUTA, CNOT7P2, AC093826.1, DYNLT2B, H2AZP4, LMNB1,
GABRA3, CGN, RP11-28B23.1, ZNF10, WIZ, PAFAH1B3, RP11-332P22.2, RGS20, PCDHB3, DNAJC25-GNG10, PTRHD1, RPL9P3, LRR1, XRCC3, AP002381.2, NECTIN2, FAM86C2P, IGF2BP2, HAND1, RP11-510P12.1, PARP1P1, HMGN4, FAM185A, AKAP4, DMRTC1,
ZFAND3, MED24, PDPN, HNRNPAB, RIN3, PAX7, CAAP1, AC005281.1, PSPN, RP11-315O8.1, PPIL6, C9orf40, PPP4C, SETD6, RPL7P6, RP11-324J13.1, TRIR, CENPB, TPT1P4, CHCHD1, CBX2, TBX10, ISYNA1, EARS2, SDK2,
RP1-99E18.2, PPP1R2P1, PSMD7, DNAJB11, RPL17P26, HRK, RACK1, RP11-428J1.2, IFNL4, RP11-575G13.3, LL0XNC01-116E7.4, POTEE, TMEM164, RPS23P7, PDCD5, AP000354.2, RP11-51F16.9, RP11-234B24.5, RHOXF1P1, EIF4EBP1, HSPG2, USP28, ZSCAN5B, RHOXF1P2, RP11-673E1.3,
OR4F15, TUBB6, IPO7P1, NFKB2, GLRX2, SERPINH1, E2F7, TMEM150A, ARPC3, NOM1, ANKRD16, GTF2IP12, CHD4, RP11-128B16.5, RPSAP76, DDX54, ACYP2, HNRNPKP2, SMC1A, TOR1A, RP11-234N17.1, GDNF, ZSCAN29, FDPSP3, TSPAN18,
HMGB1P20, HNRNPA1P64, INTS12, RPL21P2, GLB1, DDX27, RP11-254G11.1, SDHAF2, CTC-554D6.1, NAP1L1P1, RPL36AL, HNRNPA1P41, ULK4P2, PINX1, RP4-796I17.5, RPL7AP30, EFNA4, TMEM53, BABAM2, RPL7AP14, IGF2BP1, NPC2, AKAP17A, ORC2, SEC31A,
MTCYBP3, IRX2, HMGB1P42, ZNF90, CDH3, RP11-382N13.1, RAB34, BRD2, CYP7B1, RD3, LY6G5C, SLC25A3, IGDCC3, STMP1, AC074019.2, AADACL4, RP11-468N14.5, AC006987.5, SRSF9, SEMA3C, IFI27L2, E4F1, PPP1R26, C19orf47, NAGS
